# negative regulation of vasculature development involved in avascular cornea development in camera-type eye

Organism: Canis lupus familiaris
Source: Gene Ontology annotations
Aspect: biological process
Evidence codes: IBA biological aspect of ancestor; IEA electronic annotation

Any negative regulation of vasculature development that is involved in developing an avascular cornea of a camera-type eye.

Genes annotated directly (1):
- ANGPTL7 (angiopoietin like 7): involved in, IBA; IEA

Identifier: GO:1901346
Synonyms: down regulation of vasculature development involved in avascular cornea development; down regulation of vasculature development involved in avascular cornea development in camera-type eye; down-regulation of vasculature development involved in avascular cornea development; down-regulation of vasculature development involved in avascular cornea development in camera-type eye; downregulation of vasculature development involved in avascular cornea development; downregulation of vasculature development involved in avascular cornea development in camera-type eye
Parent terms: is a negative regulation of vasculature development; part of avascular cornea development in camera-type eye
